501925-31-1
Homo sapiens, DSigDB

Evidence: ChEMBL activity

Targets (1):
- CHRNA7 (cholinergic receptor nicotinic alpha 7 subunit)
